response to peptide hormone
Xenopus tropicalis, Gene Ontology annotations

Any process that results in a change in state or activity of a cell or an organism (in terms of movement, secretion, enzyme production, gene expression, etc.) as a result of a peptide hormone stimulus. A peptide hormone is any of a class of peptides that are secreted into the blood stream and have endocrine functions in living animals.

Identifier: GO:0043434
Synonyms: response to peptide hormone stimulus; response to polypeptide hormone stimulus
Parent terms: is a response to hormone; is a response to nitrogen compound; is a response to oxygen-containing compound
Child terms with annotated genes: response to insulin (44); response to corticotropin-releasing hormone (5); response to growth hormone (9); cellular response to peptide hormone stimulus (67); response to angiotensin (2)
Aspect: biological process
Evidence codes: IBA biological aspect of ancestor

Genes annotated directly: involved in, IBA (9):
- akt1 (AKT serine/threonine kinase 1)
- stat3 (signal transducer and activator of transcription 3 gene 1)
- stat6 (signal transducer and activator of transcription 6)
- akt2 (v-akt murine thymoma viral oncogene homolog 2)
- stat4 (signal transducer and activator of transcription 4)
- stat5b (signal transducer and activator of transcription 5B)
- stat3.2 (signal transducer and activator of transcription 3, gene 2)
- stat2 (signal transducer and activator of transcription 2)
- stat1 (signal transducer and activator of transcription 1)

Further genes annotated to more specific terms (65):
agt, agtrap, appl1, bcar3, bglap, c2cd5, cav2, cyp11a1, cyp24a1, cyp27a1, cyp27a1.3, cyp27c1, dennd4c, foxc2, foxo1, gh2, grb10, grb14, grb2, gsk3a, gsk3b, igf1r, il17d, insig1, insig2,
insr, insrr, irs1, irs2, irs4, jak1, jak2, jak3, lep, LOC100496967, LOC100498409, LOC101731070, LOC116407844, lpin1, lpin2, lpin3, mtcl2, nr4a1, nr4a3, pck1, pck2, pdk4, pdpk1, pik3r1, pik3r2,
pik3r3, pklr, pkm, rara, rarb, rarg, rps6kb1, slc2a1, slc39a14, socs7, stxbp4, syap1, tbc1d4, trarg1, tyk2
